GO term: phospholipid catabolic process
Species: Pseudomonas aeruginosa PAO1
Database: Gene Ontology annotations
Description: The chemical reactions and pathways resulting in the breakdown of phospholipids, any lipid containing phosphoric acid as a mono- or diester.
Identifier: GO:0009395
Synonyms: phospholipid breakdown; phospholipid catabolism; phospholipid degradation
Parent terms: is a phospholipid metabolic process; is a lipid catabolic process; is a organophosphate catabolic process
Aspect: biological process
Evidence codes: IBA biological aspect of ancestor

Genes annotated directly (2):
- PA5089 (hypothetical protein): involved in, IBA
- pldA (phospholipase D): involved in, IBA
